Organism: Homo sapiens
Source: Harmonizome dataset Reactome Pathways
Set type: pathway
Association: protein-pathway associations from curated pathways
Measurement: association by literature curation

Genes (15):
RPA1, RPA2, RFC4, POLD4, POLD1, RFC2, POLE2, RFC5, POLD2, RFC1, RPA3, RFC3, POLD3, POLE, PCNA

Gene set: Repair synthesis for gap-filling by DNA polymerase in TC-NER
